# mRNA transport

Organism: Caenorhabditis elegans
Source: Gene Ontology annotations
Aspect: biological process
Evidence codes: IBA biological aspect of ancestor; IEA electronic annotation; NAS non-traceable author statement

The directed movement of mRNA, messenger ribonucleic acid, into, out of or within a cell, or between cells, by means of some agent such as a transporter or pore.

Genes annotated directly (3):
- nxf-1 (Nuclear RNA export factor 1): involved in, IEA
- cdl-1 (Histone RNA hairpin-binding protein): involved in, IBA
- npp-10 (Nuclear pore complex protein Nup98): involved in, NAS PMID:20335358

Further genes annotated to more specific terms (30):
- thoc-2 (THO complex subunit 2)
- hel-1 (Spliceosome RNA helicase DDX39B homolog)
- npp-5 (Nuclear pore complex protein 5)
- nxf-2 (Nuclear RNA export factor 2)
- aly-1 (Chromatin target of PRMT1 protein C-terminal domain-containing protein)
- aly-2 (Chromatin target of PRMT1 protein C-terminal domain-containing protein)
- thoc-7 (THO complex subunit 7 homolog)
- ncbp-2 (Nuclear cap-binding protein subunit 2)
- aly-3 (Chromatin target of PRMT1 protein C-terminal domain-containing protein)
- thoc-1 (Death domain-containing protein)
- nxt-1 (NTF2-related export protein)
- F13B12.1 (IWS1-like protein)
- thoc-5 (THO complex subunit 5)
- npp-6 (NUP160 middle TPR domain-containing protein)
- npp-15 (Nuclear pore complex protein 15)
- pgl-1 (Guanyl-specific ribonuclease pgl-1)
- ddx-19 (RNA helicase)
- tag-115 (SAC3/GANP/THP3 conserved domain-containing protein)
- dss-1 (putative 26S proteasome complex subunit dss-1)
- npp-2 (Nuclear pore complex protein Nup85)
- thoc-3 (WD_REPEATS_REGION domain-containing protein)
- ran-1 (GTP-binding nuclear protein ran-1)
- Y53G8AR.6 (SAP domain-containing protein)
- mcm-3AP (PCI domain-containing protein)
- T01C3.2 (Transcription and mRNA export factor ENY2)
- C27F2.10 (PCI domain-containing protein 2 homolog)
- ncbp-1 (Nuclear cap-binding protein subunit 1)
- npp-21 (TPR_MLP1_2 domain-containing protein)
- npp-13 (Nuclear pore protein)
- C02B10.4 (RRM domain-containing protein)

Identifier: GO:0051028
Parent terms: is a RNA transport
Child terms with annotated genes: mRNA export from nucleus (31)
